Phenotype: abnormal GABA-mediated receptor currents
Species: Mus musculus
Database: Mouse Genome Informatics, Mammalian Phenotype annotations of single-gene genotypes
Description: change in the measured amplitude, current density or duration of response to stimulation of GABA receptors
Identifier: MP:0004008
Synonyms: abnormal gamma-amino-n-butyric acid receptor currents
Parent terms: is a abnormal CNS synaptic transmission

Genes whose perturbation gives this phenotype (17):
- Ecpas (Ecm29 proteasome adaptor and scaffold): Ecpas<em1Plch>/Ecpas<em1Plch> PMID:31910261
- Gabra4 (gamma-aminobutyric acid type A receptor subunit alpha 4): Gabra4<tm1.1Geh>/Gabra4<tm1.1Geh> PMID:17005728
- Vps54 (VPS54 GARP complex subunit): Vps54<wr>/Vps54<wr> PMID:20643756
- Gpr88 (G-protein coupled receptor 88): Gpr88<tm1.1(cre/GFP)Rpa>/Gpr88<tm1.1(cre/GFP)Rpa> PMID:23064379
- Gabra3 (gamma-aminobutyric acid type A receptor subunit alpha 3): Gabra3<tm2Uru>/Gabra3<tm2Uru> PMID:16284244; Gabra3<tm2Uru>/Y PMID:16284244
- Gabrb2 (gamma-aminobutyric acid type A receptor subunit beta 2): Gabrb2<tm1Twr>/Gabrb2<tm1Twr> PMID:11331371
- Gabra2 (gamma-aminobutyric acid type A receptor subunit alpha 2): Gabra2<tm1.1Uru>/Gabra2<tm1.1Uru> PMID:11021797
- Chrna7 (cholinergic receptor, nicotinic, alpha polypeptide 7): Chrna7<tm1Bay>/Chrna7<tm1Bay> PMID:24983521
- Slc6a1 (solute carrier family 6 (neurotransmitter transporter, GABA), member 1): Slc6a1<tm1Mlit>/Slc6a1<tm1Mlit> PMID:23922840
- Scn1a (sodium channel, voltage-gated, type I, alpha): Scn1a<tm1.1Aesc>/Scn1a<tm1.1Aesc> PMID:20100831; Scn1a<tm1.1Aesc>/Scn1a<+> PMID:20100831
- Gabrb3 (GABRB3, gamma-aminobutyric acid type A receptor subunit beta 3): Gabrb3<tm1Uru>/Gabrb3<tm1Uru> PMID:12475885
- Ca7 (carbonic anhydrase 7): Car7<tm1.1Kkai>/Car7<tm1.1Kkai> PMID:23881097
- Grid2 (glutamate receptor, ionotropic, delta 2): Grid2<tm1Mim>/Grid2<tm1Mim> PMID:15574740
- Gabrg2 (gamma-aminobutyric acid type A receptor, subunit gamma 2): Gabrg2<tm1Geh>/Gabrg2<tm1Geh> PMID:10218866
- Gabra5 (gamma-aminobutyric acid type A receptor subunit alpha 5): Gabra5<tm1Twr>/Gabra5<tm1Twr> PMID:16597725
- Gabra1 (gamma-aminobutyric acid type A receptor subunit alpha 1): Gabra1<tm1Twr>/Gabra1<tm1Twr> PMID:11331371
- Stx1b (syntaxin 1B): Stx1b<tm1Tmis>/Stx1b<tm1Tmis> PMID:24587181
